Pipistrellus kuhlii: curated Gene Ontology annotations
Source: UniProt-GOA
Evidence codes: ISS sequence or structural similarity

mitochondrial inner membrane (cellular component, GO:0005743)
- MT-CYB (Cytochrome b): located in, ISS
